FOS (Fos proto-oncogene, AP-1 transcription factor subunit)
Homo sapiens, ChEA3 tissue library, pancreas

Content: genes co-expressed with the factor in samples of this tissue

Co-expressed genes (300):
RP11-430C7.2, PDXDC2P, RP11-225N10.3, RP11-214J9.1, RP1-319M7.2, UBE2CP1, MAPK6P2, RP11-454P7.1, RPL23AP50, ADH5P3, ST13P16, RP11-557F20.2, RP11-665C16.1, CTB-50E14.5, SPATA2P1, RP11-760D2.13, ATP5PBP1, RP11-19G24.1, AL356289.1, RP11-58H15.3, RP11-293D9.2, SLC25A6P3, ZNF736P6Y, RP11-57B24.2, RP11-32B5.2,
RP11-47G4.1, OR10AE1P, SLC25A15P2, RP11-162I7.2, RP11-10F11.2, RP11-101E19.8, CTB-88F18.2, SPHAR, RP11-1082L8.1, RP5-1053E7.3, GPATCH11P1, PIGPP2, CTD-2119L1.1, ZNF735, RP11-791G16.4, RPL23AP78, RP11-760D2.4, AC010412.1, AC022405.1, ZFRP1, HNRNPA1P7, RP11-361A23.2, CHCHD3P3, HIGD1AP14, FAM220BP,
FKBP4P6, FCF1P5, ZNF725P, ZNF736P5Y, RPL21P109, RP11-182N22.7, PIGPP3, YBX1P3, RP11-341D18.6, ST13P15, AC013429.4, POM121L14P, RPL21P129, CLIC1P1, RP11-136C24.1, NIFKP2, RP3-472M2.2, RP1-102G20.4, RP11-73M18.11, AC013474.4, RP11-569A2.2, KLHL2P1, RP11-88E18.1, FAM8A3P, CDC42P5,
RPL21P47, RNASE8, CTB-1I21.2, PDLIM1P1, RPL21P75, ZNF679, BEND3P2, PTTG1P1, RP11-317B3.2, IL2, ADH5P2, RP11-372K20.1, METTL15P3, RP4-607J2.1, ZNF728, RP5-837M10.1, TMED11P, RP11-813P10.2, CNOT7P2, ELK2BP, RP1-101G11.2, RAP1AP, CTC-250P20.1, BNIP3P25, SMARCE1P2,
GAPDHP76, RP11-959F10.5, RP11-953B20.2, RP11-81H14.3, NPM1P32, RP3-355L5.3, TPT1P14, SLC2A3P4, CTD-2015H6.2, RAP1BP3, HERC2P10, RP11-274J15.2, PRELID3BP10, RP11-365D23.4, RP11-175B9.3, RP11-204C16.4, ENPP7P12, XXBAC-B562F10.12, MSTN, ST13P21, CDC42P2, MAGOH2P, CTD-2122P11.1, GLULP4, HNRNPA1P57,
CTD-3018O17.6, RP4-792G4.3, RP11-203L2.3, BTBD10P2, RP11-58A17.2, YWHAZP7, RPS4XP18, AC002519.6, RP5-933K21.2, RP11-56H16.1, RP11-629O4.1, CTD-2272G21.2, ZNF479, RP1-281H8.3, HNRNPA1P66, AC091492.2, BTBD10P1, VPS26AP1, POU4F2, RP11-117N2.2, AC027612.1, RP5-1021I20.4, RPL23AP18, CTD-2116N17.1, LARP1P1,
AC002069.6, RPS26P3, RPL23AP95, RP13-346H10.2, RPL21P106, PCDHGC5, IPO7P1, RP11-11C20.1, HS6ST1P1, CTAGE15, KRASP1, RPL21P110, GDI2P1, RP3-509I19.1, VDAC2P1, TLK1P1, RP4-814D15.1, RPL21P136, RPL23AP52, BCLAF1P2, RP11-112N19.1, RPL23AP73, CTD-2571L23.9, RP11-177C12.4, GGTLC2,
RP11-62E14.2, KRT8P25, RPL21P66, ACSM6, RPL21P103, RP11-325E14.2, RP11-423F24.3, RPL7P45, ADAM7, PRDM5, CYP4F60P, ACTG1P18, EEF1A1P5, RP11-136C24.3, SF3A3P1, HCRTR1, RBMXP1, ADH5P4, RP11-536C10.1, RP11-444J21.2, CROCCP5, NPM1P10, NPM1P27, KRT8P28, MTND2P32,
ST13P13, RPL7P25, RP11-73B8.1, HNRNPCP10, ADGRE4P, AC007325.1, RP3-347M6.2, RPL29P33, SLC10A1, RPS27AP2, RPL21P71, FTH1P20, TOMM20P1, STPG2, RPL35P9, RP3-399J4.1, RPL7P58, RP11-355K23B.1, EEF1A1P29, CHCHD3P1, CTD-2244C20.1, AC006445.7, GRAMD4P7, RPS6P22, GABRA6,
NFYAP1, HSPD1P8, TTC23L, TFAMP1, RP11-9D8.1, RP11-536C10.12, ST13P10, RPL23AP31, CTD-2313J17.3, CYCSP23, EFCAB10, CTAGE14P, RPL21P134, RP11-420A21.1, TNPO1P3, WDR17, RAC1P2, ST13P20, HNRNPA1P5, RP11-566K19.8, RPL21P126, RP11-1042B17.1, RPL29P22, RP11-432B6.3, EMILIN3,
RP11-641A6.5, MCL1, DAOA, PDE7B, RP11-69M1.3, ATP5F1CP1, RP11-340I6.6, AC073610.5, AC007318.5, RP11-760D2.7, RPL23AP38, PALM2AKAP2, ST13P19, RP4-604A21.1, PABPC1P2, AC007790.4, RP11-262D11.2, RAP1BP2, RP11-173A6.2, RP3-522P13.1, RP11-539G18.1, MORF4L1P5, RP11-129H15.4, RPS26P47, TRIB1,
MTCYBP14, ZNF355P, KRT18P35, TAS1R1, RP11-484L7.1, SINHCAFP1, YWHAEP5, RPL7P16, RPL21P65, RGPD4, BP-2189O9.2, RPL21P43, HNRNPA1P71, EIF2S3B, MTND1P9, THAP12P9, RP11-254A17.1, RPL5P26, RP3-509L4.3, SAMD7, RPS7P15, RAC1P5, TPT1P13, RPL21P42, RPL21P33
